Organism: Homo sapiens
Source: Enrichr library Rare Diseases AutoRIF Gene Lists
Set type: genes associated with a disease
Resource: https://amp.pharm.mssm.edu/geneshot/

Genes (26):
ALOX15B, CDKN1A, CHUK, CKAP4, FGF7, FGFR2, FGFR3, FRAS1, GRHL3, HNRNPA2B1, HNRNPAB, HOPX, IRF6, ITCH, KLF4, KRT14, KRT83, MDM2, PERP, PRDM1, RIPK4, SAMD1, SATB2, SFN, TP63,
ZNF750

Set: Hay-Wells syndrome
